Therapeutic Target Database, clinical trial target

Drugs by highest clinical status
Phase 2: AC-1202 (modulator)


Target: Ketogenesis (KG)
